Gpr123
Mus musculus, miEAA, miRTarBase mature

microRNAs (2):
mmu-miR-15a-5p, mmu-miR-340-5p
